Organism: Rattus norvegicus
Source: miEAA, miRBase Seed family mature

microRNAs (1):
rno-miR-335

microRNA set: CAAGAGC
